Organism: Mus musculus (genes given as human orthologs)
Source: Harmonizome dataset WikiPathways Pathways 2014
Set type: pathway

Genes (129):
- INMT (indolethylamine N-methyltransferase)
- GSTO1 (glutathione S-transferase omega 1)
- MGST1 (microsomal glutathione S-transferase 1)
- GSTM4 (glutathione S-transferase mu 4)
- GAL3ST2 (galactose-3-O-sulfotransferase 2)
- CYP2F1 (cytochrome P450 family 2 subfamily F member 1)
- UGT1A1 (UDP glucuronosyltransferase family 1 member A1)
- CYP7A1 (cytochrome P450 family 7 subfamily A member 1)
- NAA40 (N-alpha-acetyltransferase 40, NatD catalytic subunit)
- CHST12 (carbohydrate sulfotransferase 12)
- NAT14 (N-acetyltransferase 14 (putative))
- GAL3ST1 (galactose-3-O-sulfotransferase 1)
- ASPNAT (aspartate N-acetyltransferase)
- NDST1 (N-deacetylase and N-sulfotransferase 1)
- CHST9 (carbohydrate sulfotransferase 9)
- SULT2B1 (sulfotransferase family 2B member 1)
- CYP46A1 (cytochrome P450 family 46 subfamily A member 1)
- CHST6 (carbohydrate sulfotransferase 6)
- CYP39A1 (cytochrome P450 family 39 subfamily A member 1)
- CHST2 (carbohydrate sulfotransferase 2)
- CYP26A1 (cytochrome P450 family 26 subfamily A member 1)
- CYP24A1 (cytochrome P450 family 24 subfamily A member 1)
- HS6ST3 (heparan sulfate 6-O-sulfotransferase 3)
- CHST10 (carbohydrate sulfotransferase 10)
- KCNAB3 (potassium voltage-gated channel subfamily A regulatory beta subunit 3)
- NAT1 (N-acetyltransferase 1)
- CYP1B1 (cytochrome P450 family 1 subfamily B member 1)
- CYP21A2 (cytochrome P450 family 21 subfamily A member 2)
- CHST1 (carbohydrate sulfotransferase 1)
- HS3ST1 (heparan sulfate-glucosamine 3-sulfotransferase 1)
- GSTCD (glutathione S-transferase C-terminal domain containing)
- CYP26B1 (cytochrome P450 family 26 subfamily B member 1)
- GSTM3 (glutathione S-transferase mu 3)
- CYP4B1 (cytochrome P450 family 4 subfamily B member 1)
- NAA30 (N-alpha-acetyltransferase 30, NatC catalytic subunit)
- EPHX2 (epoxide hydrolase 2)
- GAL3ST4 (galactose-3-O-sulfotransferase 4)
- CYP11B1 (cytochrome P450 family 11 subfamily B member 1)
- CYP1A2 (cytochrome P450 family 1 subfamily A member 2)
- GSS (glutathione synthetase)
- GSTZ1 (glutathione S-transferase zeta 1)
- HS3ST5 (heparan sulfate-glucosamine 3-sulfotransferase 5)
- KCNAB2 (potassium voltage-gated channel subfamily A regulatory beta subunit 2)
- HS3ST2 (heparan sulfate-glucosamine 3-sulfotransferase 2)
- CYP8B1 (cytochrome P450 family 8 subfamily B member 1)
- CHST3 (carbohydrate sulfotransferase 3)
- CYP27B1 (cytochrome P450 family 27 subfamily B member 1)
- GPX5 (glutathione peroxidase 5)
- UGT1A4 (UDP glucuronosyltransferase family 1 member A4)
- CYP4F22 (cytochrome P450 family 4 subfamily F member 22)
- SULT2A1 (sulfotransferase family 2A member 1)
- FMO4 (flavin containing dimethylaniline monoxygenase 4)
- FMO3 (flavin containing dimethylaniline monoxygenase 3)
- GSTO2 (glutathione S-transferase omega 2)
- HS3ST6 (heparan sulfate-glucosamine 3-sulfotransferase 6)
- CYP11A1 (cytochrome P450 family 11 subfamily A member 1)
- GSTA3 (glutathione S-transferase alpha 3)
- CYP4X1 (cytochrome P450 family 4 subfamily X member 1)
- CYP1A1 (cytochrome P450 family 1 subfamily A member 1)
- NAA50 (N-alpha-acetyltransferase 50, NatE catalytic subunit)
- NNMT (nicotinamide N-methyltransferase)
- CYP20A1 (cytochrome P450 family 20 subfamily A member 1)
- CYP4V2 (cytochrome P450 family 4 subfamily V member 2)
- CYP11B2 (cytochrome P450 family 11 subfamily B member 2)
- HS2ST1 (heparan sulfate 2-O-sulfotransferase 1)
- NAA80 (N-alpha-acetyltransferase 80, NatH catalytic subunit)
- EPHX1 (epoxide hydrolase 1)
- SULT6B1 (sulfotransferase family 6B member 1)
- NAA20 (N-alpha-acetyltransferase 20, NatB catalytic subunit)
- BAAT (bile acid-CoA:amino acid N-acyltransferase)
- AKR7A2 (aldo-keto reductase family 7 member A2)
- CHST11 (carbohydrate sulfotransferase 11)
- CYP17A1 (cytochrome P450 family 17 subfamily A member 1)
- HNMT (histamine N-methyltransferase)
- GSTM5 (glutathione S-transferase mu 5)
- CYP2U1 (cytochrome P450 family 2 subfamily U member 1)
- FMO1 (flavin containing dimethylaniline monoxygenase 1)
- GSTK1 (glutathione S-transferase kappa 1)
- SULT1C2 (sulfotransferase family 1C member 2)
- AKR1D1 (aldo-keto reductase family 1 member D1)
- AKR1B1 (aldo-keto reductase family 1 member B)
- CHST8 (carbohydrate sulfotransferase 8)
- HS3ST3B1 (heparan sulfate-glucosamine 3-sulfotransferase 3B1)
- GSTP1 (glutathione S-transferase pi 1)
- CHST4 (carbohydrate sulfotransferase 4)
- UGT2A1 (UDP glucuronosyltransferase family 2 member A1 complex locus)
- SULT1E1 (sulfotransferase family 1E member 1)
- CYP2R1 (cytochrome P450 family 2 subfamily R member 1)
- CYP2S1 (cytochrome P450 family 2 subfamily S member 1)
- CYP26C1 (cytochrome P450 family 26 subfamily C member 1)
- SULT4A1 (sulfotransferase family 4A member 1)
- MGST3 (microsomal glutathione S-transferase 3)
- CYP27A1 (cytochrome P450 family 27 subfamily A member 1)
- CHST14 (carbohydrate sulfotransferase 14)
- UGT1A3 (UDP glucuronosyltransferase family 1 member A3)
- CYP19A1 (cytochrome P450 family 19 subfamily A member 1)
- FMO2 (flavin containing dimethylaniline monoxygenase 2)
- NAT10 (N-acetyltransferase 10)
- SULT1B1 (sulfotransferase family 1B member 1)
- UGT2A3 (UDP glucuronosyltransferase family 2 member A3)
- CYP2E1 (cytochrome P450 family 2 subfamily E member 1)
- GAL3ST3 (galactose-3-O-sulfotransferase 3)
- MGST2 (microsomal glutathione S-transferase 2)
- GSTA5 (glutathione S-transferase alpha 5)
- GSTM2 (glutathione S-transferase mu 2)
- NAT9 (N-acetyltransferase 9)
- TPMT (thiopurine S-methyltransferase)
- NAT8 (N-acetyltransferase 8 (putative))
- HS6ST2 (heparan sulfate 6-O-sulfotransferase 2)
- GLYAT (glycine-N-acyltransferase)
- COMT (catechol-O-methyltransferase)
- GSR (glutathione-disulfide reductase)
- AKR1A1 (aldo-keto reductase family 1 member A1)
- CHST13 (carbohydrate sulfotransferase 13)
- NDST2 (N-deacetylase and N-sulfotransferase 2)
- NDST4 (N-deacetylase and N-sulfotransferase 4)
- CYP7B1 (cytochrome P450 family 7 subfamily B member 1)
- UGT1A6 (UDP glucuronosyltransferase family 1 member A6)
- CYP2W1 (cytochrome P450 family 2 subfamily W member 1)
- CYP4F2 (cytochrome P450 family 4 subfamily F member 2)
- NDST3 (N-deacetylase and N-sulfotransferase 3)
- HS3ST3A1 (heparan sulfate-glucosamine 3-sulfotransferase 3A1)
- CYP51A1 (cytochrome P450 family 51 subfamily A member 1)
- HS3ST4 (heparan sulfate-glucosamine 3-sulfotransferase 4)
- UGT2A2 (UDP glucuronosyltransferase family 2 member A2)
- CHST7 (carbohydrate sulfotransferase 7)
- FMO5 (flavin containing dimethylaniline monoxygenase 5)
- KCNAB1 (potassium voltage-gated channel subfamily A regulatory beta subunit 1)
- HS6ST1 (heparan sulfate 6-O-sulfotransferase 1)

Gene set: Metapathway biotransformation(Mus musculus)
Link: http://www.wikipathways.org/instance/WP1251_r69747
